intracellular calcium ion homeostasis
Macaca mulatta, Gene Ontology annotations

A homeostatic process involved in the maintenance of a steady state level of calcium ions within a cell.

Identifier: GO:0006874
Synonyms: cellular calcium ion homeostasis
Parent terms: is a intracellular monoatomic cation homeostasis; is a calcium ion homeostasis
Child terms with annotated genes: Golgi calcium ion homeostasis (2); endoplasmic reticulum calcium ion homeostasis (19); regulation of cytosolic calcium ion concentration (35); mitochondrial calcium ion homeostasis (20)
Aspect: biological process
Evidence codes: IBA biological aspect of ancestor; IEA electronic annotation; ISS sequence or structural similarity

Genes annotated directly (2):
- CHRNA7 (cholinergic receptor nicotinic alpha 7 subunit): involved in, IEA; ISS
- CCL3 (chemokine (C-C motif) ligand 3): involved in, ISS

Genes annotated directly: involved in, IBA; IEA (11):
ATP13A2, ATP2A2, ATP2A3, CASR, DHRS7C, EDN1, PTH, SLC8A2, SLC8A3, STC2, TMEM203

Genes annotated directly: involved in, IBA (17):
- ATP13A1 (ATPase 13A1)
- ATP13A3 (ATPase 13A3)
- ATP13A4 (ATPase 13A4)
- ATP13A5 (ATPase 13A5)
- ATP2C2 (ATPase secretory pathway Ca2+ transporting 2)
- CHERP (calcium homeostasis endoplasmic reticulum protein)
- EDN2 (endothelin 2)
- EDN3 (endothelin 3)
- PTH1R (parathyroid hormone 1 receptor)
- SLC24A1 (solute carrier family 24 member 1)
- SLC24A2 (solute carrier family 24 member 2)
- SLC24A3 (solute carrier family 24 member 3)
- SLC24A4 (solute carrier family 24 member 4)
- SLC24A5 (solute carrier family 24 member 5)
- SLC8A1 (solute carrier family 8 member A1)
- SLC8B1 (solute carrier family 8 member B1)
- STIM1 (stromal interaction molecule 1)

Genes annotated directly: involved in, IEA (32):
ATP1B1, ATP2B1, ATP2B4, CALB2, CASQ2, CCL5, CCL8, CCR1, CD40, CDH5, DRD3, DRD4, EDNRA, GCM2, HTR2A, HTR2B, HTR2C, NPPC, NPTN, PKHD1, RMDN3, RYR1, RYR2, RYR3, SLC10A7,
SLC30A1, SPPL2C, STOML2, TPCN2, TRPA1, TRPV4, VPS54

Genes annotated directly: involved in, IEA; IBA (4):
ATP2A1, STIM2, STC1, ATP2C1

Further genes annotated to more specific terms (65):
A0A5F8APL3, CNR1, MICU3, ANXA6, A0A1D5RAZ7, CAV1, SELENOK, F2, C19H19orf12, MAIP1, TRPC5, TMEM165, HCRTR2, MCUR1, TMEM178A, ASPH, MCU, ITPR1, CLCC1, CDH23, SV2B, TMEM64, DMTN, MCUB, TRPC6,
BAK1, ATP2B2, PML, MICU2, SLC35G1, GPER1, CCDC47, TRPC7, FATE1, PDZD8, MICU1, GRID2IP, YWHAE, ATP2B3, SLC25A23, TMCO1, SMDT1, KCNK16, HCRTR1, CAV3, CALCA, LOC114675515, RAP1GDS1, TRPC4, HERPUD1,
WNT5A, AFG3L2, TGM2, PACS2, WFS1, CALCB, KCTD17, THADA, TRPC1, TRPC3, CAV2, LETM1, NDST1, KCNH1, BOK
